GO term: transcription factor TFIIIB complex
Species: Canis lupus familiaris
Database: Gene Ontology annotations
Description: A transcription factor complex that is involved in regulating transcription from RNA polymerase III (Pol III) promoters. TFIIIB contains the TATA-binding protein (TBP) and two Pol III-specific proteins, B'' and BRF.
Identifier: GO:0000126
Parent terms: is a RNA polymerase III transcription regulator complex
Aspect: cellular component
Evidence codes: IBA biological aspect of ancestor; IEA electronic annotation

Genes annotated directly (4):
- BDP1 (B double prime 1, subunit of RNA polymerase III transcription initiation factor IIIB): part of, IBA; IEA
- BRF1 (BRF1 RNA polymerase III transcription initiation factor subunit): part of, IEA
- BRF2 (BRF2 RNA polymerase III transcription initiation factor subunit): part of, IEA
- TBP (TATA-box binding protein): part of, IEA
